# morphogenesis of a polarized epithelium

Organism: Drosophila melanogaster
Source: Gene Ontology annotations
Aspect: biological process
Evidence codes: IMP mutant phenotype; TAS traceable author statement

The morphogenetic process in which the anatomical structures of a polarized epithelium are generated and organized. A polarized epithelium is an epithelium where the epithelial sheet is oriented with respect to the planar axis.

Genes annotated directly (13):
- Vang (Van Gogh): involved in, IMP PMID:16326392
- dlg1 (discs large 1): involved in, TAS PMID:14644201
- shg (shotgun): involved in, IMP PMID:16326392
- par-6 (par-6): involved in, TAS PMID:14644201
- stan (starry night): involved in, IMP PMID:16326392
- scrib (scribble): involved in, TAS PMID:14644201
- shi (shibire): involved in, IMP PMID:16326392
- aPKC (atypical protein kinase C): involved in, TAS PMID:14644201
- sdt (stardust): involved in, TAS PMID:14644201
- Rab23 (Rab23): involved in, IMP PMID:20124028
- dlt (discs lost): involved in, TAS PMID:14644201
- fz (frizzled): involved in, IMP PMID:16326392
- pk (prickle): involved in, IMP PMID:16326392

Further genes annotated to more specific terms (83):
Abi, Abl, aop, aos, app, ara, ATP6AP2, bdg, btsz, Cad74A, Cad88C, CadN, CadN2, caup, Cdc42, CG8320, chas, cno, dachs, DCTN1-p150, dgo, Dhc64C, Dlish, ds, dsh,
ec, Egfr, fj, flr, Frl, frtz, ft, fw, Galphao, grh, hbs, hop, in, jbug, Jra, kay, kermit, kug, LIMK1, lola, mirr, msk, Mtl, mwh, N,
nej, nmo, par-1, Patj, Pcyt1, peb, Pgcl, pnt, Rac1, Rala, Rap1, Ras85D, Rbsn-5, Rho1, rin, ro, Rok, S, sano, sca, Shrm, SMC3, spen, spi, sty,
svp, Tak1, tow, trol, tsr, upd1, Wnt4, yrt

Identifier: GO:0001738
Synonyms: epithelial polarization
Parent terms: is a morphogenesis of an epithelium
Child terms with annotated genes: establishment of planar polarity (86); polarized epithelial cell differentiation (6)
